# PMC8651586-726 2021 3013 MOESM2 ESM.xlsx-Table S1 TP53 URA-Genes In Dataset TP53

Organism: Homo sapiens
Source: Enrichr library Rummagene transcription factors
Set type: gene sets mined from supplementary tables of open-access papers
Resource: https://rummagene.com/

Genes (49):
- UHRF1 (ubiquitin like with PHD and ring finger domains 1)
- SERPINH1 (serpin family H member 1)
- GPI (glucose-6-phosphate isomerase)
- S100A2 (S100 calcium binding protein A2)
- GNAQ (G protein subunit alpha q)
- RTKN (rhotekin)
- MYO6 (myosin VI)
- ACSS2 (acyl-CoA synthetase short chain family member 2)
- GLUL (glutamate-ammonia ligase)
- PARD6B (par-6 family cell polarity regulator beta)
- TJP1 (tight junction protein 1)
- HMGCS1 (3-hydroxy-3-methylglutaryl-CoA synthase 1)
- DLAT (dihydrolipoamide S-acetyltransferase)
- ACAT1 (acetyl-CoA acetyltransferase 1)
- NDRG2 (NDRG family member 2)
- AKR1B1 (aldo-keto reductase family 1 member B)
- HK2 (hexokinase 2)
- FDFT1 (farnesyl-diphosphate farnesyltransferase 1)
- SEPTIN5 (septin 5)
- RBBP4 (RB binding protein 4, chromatin remodeling factor)
- F11R (F11 receptor)
- CTSB (cathepsin B)
- FASN (fatty acid synthase)
- IKBIP (IKBKB interacting protein)
- IREB2 (iron responsive element binding protein 2)
- LMAN2 (lectin, mannose binding 2)
- ASNS (asparagine synthetase (glutamine-hydrolyzing))
- P4HB (prolyl 4-hydroxylase subunit beta)
- FDPS (farnesyl diphosphate synthase)
- PEA15 (proliferation and apoptosis adaptor protein 15)
- SFN (stratifin)
- DHCR7 (7-dehydrocholesterol reductase)
- EPHA2 (EPH receptor A2)
- NAP1L1 (nucleosome assembly protein 1 like 1)
- SOD2 (superoxide dismutase 2)
- GDA (guanine deaminase)
- ACSL3 (acyl-CoA synthetase long chain family member 3)
- RRM2B (ribonucleotide reductase regulatory TP53 inducible subunit M2B)
- ALDH4A1 (aldehyde dehydrogenase 4 family member A1)
- SCPEP1 (serine carboxypeptidase 1)
- MVK (mevalonate kinase)
- STX6 (syntaxin 6)
- TOP2A (DNA topoisomerase II alpha)
- PPP3CA (protein phosphatase 3 catalytic subunit alpha)
- AK1 (adenylate kinase 1)
- PLOD2 (procollagen-lysine,2-oxoglutarate 5-dioxygenase 2)
- NDUFA8 (NADH:ubiquinone oxidoreductase subunit A8)
- MSH6 (mutS homolog 6)
- IDH1 (isocitrate dehydrogenase (NADP(+)) 1)

Study: PMC8651586
